GO term: membrane protein proteolysis
Species: Bos taurus
Database: Gene Ontology annotations
Description: The proteolytic cleavage of a transmembrane protein leading to the release of its intracellular or ecto-domains.
Identifier: GO:0033619
Parent terms: is a proteolysis
Child terms with annotated genes: membrane protein ectodomain proteolysis (12); membrane protein intracellular domain proteolysis (6)
Aspect: biological process
Evidence codes: IBA biological aspect of ancestor; IEA electronic annotation; ISS sequence or structural similarity

Genes annotated directly (3):
- NAPSA (napsin A aspartic peptidase): involved in, ISS; IEA
- SPPL3 (signal peptide peptidase like 3): involved in, IBA
- CTSH (cathepsin H): involved in, ISS

Genes annotated directly: involved in, IEA (6):
- CLPP (caseinolytic mitochondrial matrix peptidase proteolytic subunit)
- HM13 (histocompatibility minor 13)
- RHBDD1 (rhomboid domain containing 1)
- SPPL2A (signal peptide peptidase like 2A)
- SPPL2B (signal peptide peptidase like 2B)
- TMPRSS6 (transmembrane serine protease 6)

Further genes annotated to more specific terms (14):
- APH1A (aph-1 homolog A, gamma-secretase subunit)
- ADAM10 (ADAM metallopeptidase domain 10)
- MBTPS2 (membrane bound transcription factor peptidase, site 2)
- ADAM19 (ADAM metallopeptidase domain 19)
- BACE1 (beta-secretase 1)
- ADAM17 (ADAM metallopeptidase domain 17)
- TGFB1 (transforming growth factor beta 1)
- PSEN1 (presenilin 1)
- SPPL2C (signal peptide peptidase like 2C)
- PRTN3 (proteinase 3)
- MYH9 (myosin heavy chain 9)
- PSEN2 (presenilin 2)
- DAG1 (dystroglycan 1)
- RBMXL2 (RBMX like 2)
